TG(22:2(13Z,16Z)/16:0/22:6(4Z,7Z,10Z,13Z,16Z,19Z))
Homo sapiens, Harmonizome dataset HMDB Metabolites of Enzymes

Link: http://www.hmdb.ca/metabolites/HMDB54369
Set type: metabolite
Association: protein-metabolite associations by manual literature curation
Measurement: association by literature curation

Genes (34):
P4HB LIPA MOGAT2 CETP APOA4 PNPLA3 DGAT2 CPT1B PNLIPRP1 PNLIP CPT2 CPT1A APOC3 APOB MTTP MGLL APOE CD36 CES1 LIPE DGAT1 MOGAT3 LIPG APOA5 PNPLA4
LIPC LIPF PLB1 APOA1 CEL PNLIPRP2 MOGAT1 SLC27A1 LPL
